Autosome
Homo sapiens, Harmonizome dataset COMPARTMENTS Text-mining Protein Localization Evidence Scores 2025

Any chromosome other than a sex chromosome. (Gene Ontology, GO_0030849)

Link: http://amigo.geneontology.org/amigo/term/GO:0030849
Set type: cellular component
Association: protein-cellular component associations from automated text-mining of biomedical literature
Measurement: association by text-mining

Genes (1000):
SRY, SYCP3, ZFY, MSL3, MSL2, DMRT1, PRDM9, DDX3Y, SPO11, SYCP1, TBX1, KDM5D, UTY, USP9Y, KDM5C, MAF, DAZ1, TSPY10, HSFY1, LCORL, SHOX, RLIM, OR1J2, ZFX, EPRS1,
FOXL2, EIF1AY, CTCF, POF1B, TBL1X, RPS4Y1, DACH2, AMELX, KDM6A, HORMAD1, H3-3B, H3C7, OR6C2, H3-7, RPS4X, H3-4, H3-5, H3C13, SOX3, AMH, ANKRD31, MDFIC, DIAPH2, DAZ2, ZNF280B,
ZNF280A, NR1I2, VCY, VCY1B, RNF212, MECP2, AREG, PUDP, FMR1, BPY2, AMELY, H4C15, DAZ3, DMRT2, DDX3X, H4C7, IHO1, DAZL, PLCXD1, HORMAD2, TGIF2LY, PLAG1, H1-6, MSL1, OR4Q3,
SCML2, RBMY1F, FAM9A, OR6C3, SMCHD1, DGAT1, BMP15, TEX11, NR5A1, CNTD1, PRKX, DPY30, SOX9, BPY2B, BPY2C, ANOS1, AMHR2, DHRSX, SYCE1, ZNF613, ATRX, MLH1, XPNPEP2, DMD, CDY2A,
ESR1, BRCA1, HPRT1, KAT8, GGA1, CDY1, PCDH11Y, REC8, WNT4, REC114, ZBTB22, GYG2, PIWIL1, FIGLA, FAM184B, MAGEC3, USP9X, NR0B1, TP53, MSH4, POU5F1, DAZ4, NCAPG, FSHR, MC1R,
CYP19A1, TEX13A, TSPYL2, STRA8, LGALS4, UTP14A, STAG3, YY1, SMC1B, ARAP2, RBMY1D, ELOVL2, RSPO1, TMSB4Y, PIWIL4, CDY2B, CENPA, PRDM14, RXFP2, RNMT, ASMTL, SNRPN, PPP2R3B, DMRT3, HNRNPU,
ATM, PGRMC1, PXMP2, DNMT3L, SETDB1, GDF9, DNMT1, MSH5, SOHLH1, NANOS3, MEI1, ESR2, AFF2, DNMT3B, CCDC71L, SOX2, RAD21L1, MEIOB, SLCO2A1, ZDHHC15, TRIP13, NOBOX, NPFFR2, CSN1S1, RBM15,
KIT, NANOG, CHCHD7, DNMT3A, FTHL17, PNPLA4, LEMD2, NAP1L5, IGF2, SERPINA6, SHROOM4, SMC3, MCTS2, ARSF, RAD51, H2AC20, H2AC19, MPZL1, ZIM2, NLGN4X, AMMECR1, GAPDH, FAM110B, INS, SPRY3,
GGA2, BOLL, XKR4, HID1, RAD21, SMARCA5, STAG2, SHROOM2, TEX13B, DDX4, H2BC21, PGK1, SYCE2, FAM9B, RPS4Y2, CDKN2A, CIZ1, CDKL5, TBL1Y, SYCP2, IQSEC2, MYC, WT1, EIF2S3, MSTN,
EDAR, SLX1A, TXLNG, GNRH1, OR5K3, HFM1, PRAME, CCDC57, BRCA2, MEI4, TSPY2, PCDH11X, H2AZ2, EZH2, SPANXA1, VRTN, RBMX, UBA1, NF1, GATA4, RBFOX1, SDC3, MACROH2A1, TMEM68, SLX4,
AMZ1, IGF1, SMC1A, GBE1, MDC1, TGM7, PEG10, PPM1F, SPANXA2, SOX5, CHEK2, PRDM7, ZBED1, ZNF75A, TOPBP1, SMC4, CDIPT, CCDC169-SOHLH2, SETD1A, SDR16C5, TRIM8, NF2, EIF1AX, ZNF629, ZNF763,
ZNF44, ZNF501, SHKBP1, ZNF436, PRL, WWC3, ZNF569, UNC119, GMCL2, NEXMIF, ZIM3, KLF4, GTPBP6, NANOS2, ZFPM2, CYP17A1, DTNBP1, GNAS, TMPRSS11D, DLEU7, CHIC1, LHFPL1, CTCFL, FST, HSFX2,
DMRTB1, PHGDH, APOE, RNF212B, AKAP17A, KCNQ1, SNX29, BMPR1B, OR11H12, EHMT2, CYRIB, SUN1, CLCN4, SLC25A6, CD4, UTP14C, TRAPPC9, SYT10, SPATA22, KITLG, CBFA2T2, SATB1, CBX2, OR6C4, TDRD9,
TGFB1, OR11H1, WBP11, LYPD2, PDHA2, H2AZ1, CBX3, NAP1L2, CEACAM18, FGFR2, SHOC1, APP, SPACA7, OR7A10, HUWE1, AGO2, OFD1, MSRB3, TFPI, TBX3, OR6C68, PLAC1, MXRA5, CBX1, RPL36AL,
CYP21A2, DUSP9, CSF2RA, TERT, CCDC160, COL4A6, H2AX, PITX2, ARHGAP6, SMU1, CSMD1, RAD51AP2, ESPL1, NLGN4Y, SLC45A2, CLCN2, DNAH8, ARHGAP39, ZFP42, SETD2, MTHFR, POMC, RNF2, SMARCA1, CTNNB1,
KLHDC2, PGK2, PDCL2, NCAPD3, CWC22, NEUROG3, NANOS1, SNRNP70, MCM8, SYAP1, OR5AC2, GABRB1, GGA3, SBF1, CNGB3, HLA-DQA1, RNF8, RNF113B, GPAT4, BMP7, TCEAL8, H6PD, CYP11B1, IRAK1, INHBB,
GABRA2, SYCE3, MAGEB16, NANOGNB, HUS1, PIK3CA, ZFTRAF1, CENPS-CORT, LEP, OCRL, CFTR, PABIR2, NIPBL, IKBKG, GPER1, OR9K2, ZNF519, DLK1, ATP7A, CD8A, HUS1B, RFPL1, POTEF, PSEN2, AMMECR1L,
PDHA1, ZNF611, TMEM164, FGF9, FGFR3, TCF24, IKZF1, ECEL1, AKT1, ARSL, VPS13B, LHX9, UBE3A, SFMBT2, NAA10, GJB2, PPIE, PRR19, TEX15, TEX12, SLC16A2, PTEN, MORF4L1, SALL1, PPP1R36,
GH1, SOX8, ACOT9, HCCS, TYRP1, DCAF12L2, USP26, ZBTB16, MACROD2, CHD1, GHR, DDX43, MCM9, CDK16, SOX10, IL1RAPL1, LMNA, NCAPG2, PLP1, IGF2R, EDN3, MTOR, NR5A2, PACRGL, TDRD5,
PEG3, SPAG7, INHA, PRM2, DIO3, CDY1B, RPL32, DICER1, IL9R, CYB5A, GDI1, MEA1, OR10A3, VWC2, LOC102723407, PAPPA2, GATM, TMEM191B, MLH3, DACT1, OR2AP1, GABRG1, LMNB1, BMP4, CDYL,
TAF7L, AURKB, EDARADD, EGFR, GOLGA8S, FAM240B, COL6A1, HBB, DYRK1A, MITF, HSPA4, RPL10L, HMGA2, TCEAL2, RNF17, FANCA, MYBL1, ZCCHC13, GATA3, KDR, JARID2, ADCK5, TESMIN, FTO, CD99,
LHCGR, HNRNPK, LIF, GABRA3, OR1N2, FANCG, XG, UBR2, H2AB2, RPS20, SLC24A5, FOXA1, MCEE, ZNF628, PDGFRA, TAF1, REELD1, PROSER2, RPL36A-HNRNPH2, OXT, TMEM179, GMDS, PGR, GCSAML, UHRF1,
SRD5A2, QTMAN, FOS, OCM2, RASL10A, PCSK1N, EED, ALAS2, ZNF276, GJB1, TFE3, TMEM37, TNF, ESRRB, OR4C5, OGT, PCED1A, STS, CBX5, PAX6, NAP1L3, P4HB, CCNB3, RTL8C, DPPA3,
TFCP2L1, MC4R, L3MBTL1, STK36, CCNB1IP1, CYP11A1, KBTBD2, HDAC9, TMEM72, SDC2, LHX1, TBP, TET1, TOP2A, PRDM2, ZDBF2, VCX3A, ZNF33B, COMT, LIN28A, KRT32, TMEM187, TET2, ABCA4, OR52B2,
GC, SLC2A1, PRELID3B, ZIC3, CT45A1, LRRIQ3, SYCE1L, GPC6, INSL3, FHL2, MAGED2, ZNF675, GSTM1, COPS3, DPPA4, ZBTB21, MYB, TH, TESPA1, SOX17, WNT10A, LALBA, OR5L2, PRDM1, MED28,
TERB1, PIGG, GATA6, AIRE, MMP10, OR5V1, MAGEA8, FOXD3, LY6K, HSD17B3, TMEM50A, GREB1L, FANCB, KISS1, CNKSR2, CCSER1, FGF13, APRT, RPL36A, PIK3CB, RPL39, OR5K4, ZMYM3, KRT83, SYSRN,
WDR70, SLC25A31, ZRSR2, BEX2, TMEM161B, FANCD2, ZNF718, EGF, XKRX, KAT2A, P2RY8, HSFX1, TERF1, MUS81, SHBG, ANK2, SOX1, SLC17A3, ADGRA3, MAEL, PITX1, PCGF5, IL6, CLSTN1, ARSD,
TNP1, SCMH1, SALL4, KANK1, MEF2A, SUV39H1, CTSV, CRELD1, PIK3CG, KCTD11, MAF1, SULT1E1, HLA-A, EDN1, WSB1, INSR, BANF1, MAGEL2, HS6ST2, TLR7, NDN, IRX3, TEX28, PAGE4, KRT71,
KCNIP4, MEIOC, POLR3H, PSMD5, OR52W1, SUZ12, ATF7IP2, BRAF, CNOT9, FANCI, KLF8, SDHC, GCNA, FANCM, TNP2, ISX, MSX1, CCDC97, CYB5B, TYR, SMN1, DMRTA2, ZPBP, GNE, COPS2,
UBE2B, FGF5, CNDP2, GRAMD2B, SLC4A4, BRDT, KDM6B, NCAPD2, TDRD1, GJA8, PMEPA1, PXDN, BUB1B, SERPINB7, PCDHGA5, TRIM41, GAGE12G, ATP1B4, TONSL, TPI1, ZFHX2, OSTF1, SMARCA4, DPP6, RPL23A,
DSPP, VAMP7, TMC6, TBX6, PIWIL2, ABCG2, OR13D1, LEO1, TNFRSF17, TMEM47, JADE3, DOP1B, HDAC3, KAT2B, TCP11X2, NPAS3, FEM1B, SCAPER, NXF2, MROH1, KLF14, SH2B3, TAF9B, SUV39H2, GFRA1,
BEX4, KANK4, SLITRK4, TUBD1, HOXA9, SCD, TSHR, CXCL1, RET, ZCWPW1, NXF2B, HOXA7, MAMLD1, AKR1C2, NKX1-1, KASH5, FHIT, OTX2, CD40LG, STUB1, LINGO2, JUN, TCEAL4, GABRA5, SLC71A1,
FAM222B, FAXDC2, LIN54, KCTD18, SIGLEC12, PRR32, OR6X1, RBM10, PCGF3, ZGPAT, LBR, PCNX1, HSD3B2, PDE6G, GAPDHS, SERPINA2, BNC2, DRD4, DCAF12L1, ANK1, PCDHGA3, HDAC1, ZXDB, OCA2, RSBN1,
NCAPH, MAZ, KLHL13, TEX14, STC1, PCNA, ACE, TMEM97, MACROH2A2, SGCG, LHX4, ZCCHC18, TET3, RGPD4, LYNX1, EP300, TMEM132B, WRN, HLA-DRB1, VWA5A, LINC02560, GAS2L1, SOD1, KLF3, GRB10,
SETMAR, KRABD2, IRX6, RUNX1, CENPI, SMAD4, OR52E5, MAOA, AGPAT5, LDAH, MSANTD1, FGF4, RTEL1, PDZRN3, HNRNPCL4, FBL, GPC5, TP53BP1, SDC1, MOSPD1, CD99L2, WAPL, PCYT1A, RASSF6, PMEL,
HOMER2, RELL2, SPEF2, BEST1, MYH14, TBX5, WNT9B, STAT3, ARMCX2, FAM50A, DSCAM, ZMYND15, SPATC1L, CENPB, OR12D2, RTL1, TCF15, FOXP3, HRAS, ACTRT1, H1-0, LIN52, CLEC12B, H2BC5, NLGN3,
FOXO3, SIX6, RBBP4, SMIM13, SLC37A1, STAT5A, GNRHR, OLFM2, PDE6H, SWSAP1, SPNS1, MAGEA2, POGLUT3, RNF24, TRIM28, NTNG2, OR51I2, CLCN5, H2BW1, FANCC, MGMT, PDLIM5, WNT6, RXRA, ASGR2,
PAEP, CD151, NAT16, LOC102723553, IFNG, CPEB1, MAFK, TRA2A, YBX2, CHEK1, GPM6B, FBN3, FEM1C, CENPE, CDC123, SLC26A3, BPIFA3, DHCR7, RARA, HSFY2, MCPH1, DPPA5, MED14, PRRG4, CSTF2T,
MRPS30, ESCO2, MAGEA2B, AGO4, TLCD1, OR2A2, SPI1, RFX3, NBEA, CELF5, FOXD4, NUCB1, TSPAN7, MAD2L2, OR10J1, EPAS1, ZNF414, GALNTL6, LIG4, NR2E1, NR2E3, ERCC6L, GPR162, GRINA, NRXN1,
AKR1C4, SMIM11, H2BC4, FLNA, PHKG1, H2BC1, AGXT, MECOM, PLD5, PAX1, GATA1, ERCC4, ZNF805, GMCL1, AMIGO1, ADAMTS19, GEN1, ATP6V1B1, ETS1, MSH6, ARMCX5-GPRASP2, KRT86, RYBP, CTSC, KIF2B
